microRNA set: MTA3
Species: Homo sapiens
Database: miEAA, miRTarBase mature

microRNAs (76):
- hsa-miR-211-5p
- hsa-miR-6836-3p
- hsa-miR-337-3p
- hsa-miR-6782-5p
- hsa-miR-6124
- hsa-miR-141-5p
- hsa-miR-6778-3p
- hsa-miR-4755-5p
- hsa-miR-4789-5p
- hsa-miR-642a-5p
- hsa-miR-6736-3p
- hsa-miR-4465
- hsa-miR-3152-5p
- hsa-miR-1260a
- hsa-miR-6789-5p
- hsa-miR-6758-3p
- hsa-miR-6829-3p
- hsa-miR-3156-3p
- hsa-miR-1915-3p
- hsa-miR-4446-5p
- hsa-miR-6873-3p
- hsa-miR-1224-3p
- hsa-miR-520d-5p
- hsa-miR-4528
- hsa-miR-6832-3p
- hsa-miR-6824-5p
- hsa-miR-4294
- hsa-miR-5006-3p
- hsa-miR-188-3p
- hsa-miR-26b-5p
- hsa-miR-6817-3p
- hsa-miR-1304-3p
- hsa-miR-4726-3p
- hsa-miR-1297
- hsa-miR-4772-3p
- hsa-miR-4287
- hsa-miR-4278
- hsa-miR-570-3p
- hsa-miR-8062
- hsa-miR-4685-3p
- hsa-miR-4670-3p
- hsa-miR-4687-5p
- hsa-miR-6890-3p
- hsa-miR-8055
- hsa-miR-26a-5p
- hsa-miR-1284
- hsa-miR-330-3p
- hsa-miR-4422
- hsa-miR-6791-3p
- hsa-miR-3148
- hsa-miR-4770
- hsa-miR-4708-5p
- hsa-miR-5001-3p
- hsa-miR-204-5p
- hsa-miR-875-3p
- hsa-miR-8485
- hsa-miR-296-3p
- hsa-miR-216a-5p
- hsa-miR-7110-3p
- hsa-miR-129-5p
- hsa-miR-6787-3p
- hsa-miR-524-5p
- hsa-miR-4753-3p
- hsa-miR-4639-3p
- hsa-miR-6088
- hsa-miR-6845-3p
- hsa-miR-6809-3p
- hsa-miR-153-5p
- hsa-miR-495-3p
- hsa-miR-603
- hsa-miR-1260b
- hsa-miR-6722-5p
- hsa-miR-652-3p
- hsa-miR-6840-3p
- hsa-miR-143-3p
- hsa-miR-6764-5p
